Organism: Mus musculus
Source: Gene Ontology annotations
Aspect: biological process
Evidence codes: IEA electronic annotation; IMP mutant phenotype; ISO sequence orthology; ISS sequence or structural similarity

Genes annotated directly (5):
- Slc25a37 (solute carrier family 25, member 37): involved in, IMP PMID:19805291
- Abcb10 (ATP-binding cassette, sub-family B member 10): involved in, ISS; IEA; ISO
- Klf4 (Kruppel-like transcription factor 4 (gut)): involved in, IEA; ISO
- Slc6a9 (solute carrier family 6 (neurotransmitter transporter, glycine), member 9): involved in, IMP (part of erythrocyte development; occurs in erythroid progenitor cell; has input Tfrc) PMID:28495915
- Ldb1 (LIM domain binding 1): involved in, IMP PMID:20570862

GO term: positive regulation of hemoglobin biosynthetic process
Any process that activates or increases the frequency, rate or extent of the chemical reactions and pathways resulting in the formation of hemoglobin, an oxygen carrying, conjugated protein containing four heme groups and globin.
Identifier: GO:0046985
Synonyms: positive regulation of haemoglobin biosynthesis; positive regulation of haemoglobin biosynthetic process; positive regulation of hemoglobin anabolism; positive regulation of hemoglobin biosynthesis; positive regulation of hemoglobin formation; positive regulation of hemoglobin synthesis
Parent terms: is a positive regulation of macromolecule biosynthetic process; is a regulation of hemoglobin biosynthetic process; is a positive regulation of protein metabolic process
Regulates: positively regulates hemoglobin biosynthetic process
